microRNA set: PMP2
Species: Homo sapiens
Database: miEAA, NPInter mature

microRNAs (73):
- hsa-miR-520d-3p
- hsa-miR-345-5p
- hsa-miR-655-3p
- hsa-miR-33a-3p
- hsa-miR-205-3p
- hsa-miR-195-3p
- hsa-miR-130b-3p
- hsa-miR-106a-3p
- hsa-miR-4307
- hsa-miR-489-3p
- hsa-miR-2116-3p
- hsa-miR-4279
- hsa-miR-4310
- hsa-miR-223-3p
- hsa-miR-567
- hsa-miR-802
- hsa-miR-1976
- hsa-miR-380-3p
- hsa-miR-548s
- hsa-miR-376c-3p
- hsa-miR-587
- hsa-miR-448
- hsa-miR-3122
- hsa-miR-4297
- hsa-miR-154-3p
- hsa-miR-568
- hsa-miR-26b-3p
- hsa-miR-200a-3p
- hsa-miR-93-3p
- hsa-miR-4330
- hsa-miR-499a-3p
- hsa-miR-590-3p
- hsa-miR-635
- hsa-miR-126-3p
- hsa-miR-218-2-3p
- hsa-miR-376b-3p
- hsa-miR-361-3p
- hsa-miR-1231
- hsa-miR-297
- hsa-miR-4328
- hsa-miR-7-1-3p
- hsa-miR-3134
- hsa-miR-214-3p
- hsa-miR-369-3p
- hsa-miR-452-3p
- hsa-miR-3159
- hsa-miR-378a-3p
- hsa-miR-3142
- hsa-miR-15b-3p
- hsa-miR-548p
- hsa-miR-2113
- hsa-miR-4311
- hsa-miR-376a-3p
- hsa-miR-1297
- hsa-miR-26a-2-3p
- hsa-miR-302f
- hsa-miR-2054
- hsa-miR-664a-3p
- hsa-miR-579-3p
- hsa-miR-599
- hsa-miR-620
- hsa-miR-374b-3p
- hsa-miR-2053
- hsa-miR-505-3p
- hsa-miR-578
- hsa-miR-524-3p
- hsa-miR-374a-3p
- hsa-miR-454-3p
- hsa-miR-494-3p
- hsa-miR-331-3p
- hsa-miR-7-2-3p
- hsa-miR-586
- hsa-miR-141-3p
